# MCM complex loading

Organism: Saccharomyces cerevisiae S288C
Source: Gene Ontology annotations
Aspect: biological process
Evidence codes: IMP mutant phenotype

The protein localization process in which two MCM complexes become associated with chromatin at replication origins. MCM loading begins when origin-bound ORC and Cdc6 (Cdc18 in fission yeast) recruit one MCM2-7/Cdt1 complex to the origin, includes formation of a succession of intermediate complexes and ATP hydrolysis-dependent Mcm2-7 ring closure, and ends when two MCM hexamers fully encircle DNA, and are oriented head-to-head. The double hexamer is inactive for DNA unwinding. MCM loading takes place during G1 phase, and precedes CMG complex assembly.

Genes annotated directly (1):
- CDC6 (AAA family ATPase CDC6): involved in, IMP PMID:29795547

Identifier: GO:0140530
Synonyms: MCM complex loading at replication origin; MCM double hexamer formation at replication origin
Parent terms: is a cell cycle process; is a protein-DNA complex assembly; part of nuclear cell cycle DNA replication initiation
